Cell type: Tri-ipcs, Blood
Species: Mus musculus
Database: singleCellBase
Papers: Cortical Neural Stem Cell Lineage Progression Is Regulated by Extrinsic Signaling Molecule Sonic Hedgehog
Tissue: Blood

Markers, PMID 32234482 (4):
- Btg2 (BTG anti-proliferation factor 2)
- Gsx2 (GS homeobox 2)
- Hes6 (hairy and enhancer of split 6)
- Olig2 (oligodendrocyte transcription factor 2)
